Organism: Danio rerio
Source: FishEnrichr library Phenotype GeneRIF Predicted zscore
Set type: genes predicted for the term from their co-expression with genes already linked to it

Genes (99):
ackr3b, actn3a, akt2, alcamb, ascl1b, atp1a1a.2, boc, cav3, cdh2, cdon, chrnd, cldn5a, col18a1a, col4a5, col4a6, cxcl12b, cyp2aa9, dag1, dld, efemp2a, egfl6, epha4a, ephb4a, ewsr1a, fbn3,
fgfr2, flncb, foxc1a, foxi3a, fras1, frem1b, frem2a, frem3, fzd7a, gatm, gbx2, gja2, gli1, gli2a, gli2b, greb1, hmcn2, hoxb1a, hoxb8a, hoxc9a, hoxd4a, igf2bp1, isl2a, jam3b, kdm6ba,
lama1, lama5, lamb1a, lfng, mdka, mef2ca, meis1b, meis3, meox1, mmp15b, myf5, myhz2, mylpfa, naca, net1, neurog1, ngs, nkx2.7, nkx6-1, nkx6-2, notch3, pax9, plod1a, pou3f2b, ptch2,
ptgs2a, rapsn, rhbg, sec31a, slit3, smo, smyd1b, smyhc1, sox9a, sp9, stac3, sulf1, tfap2a, tnni2a.4, tnnt2c, tnnt3a, unc45b, vwa2, wnt5b, yap1, ybx1, zbtb16a, zeb1b, znf503

Gene list: pharyngeal pouch 1
